Set: PMC6663880-supp RA118.007074 142469 2 Supp 341906 pslwlx.xls-HEK iR2 exclusive-Unnamed 12 EPHA3
Species: Homo sapiens
Database: Enrichr library Rummagene kinases
Study: PMC6663880
Set type: gene sets mined from supplementary tables of open-access papers
Resource: https://rummagene.com/

Genes (15):
DSG2, EFNB1, EFNB2, ERBIN, GOPC, GRIN1, HGS, IPO7, OCLN, RAI14, ROR2, SMYD5, STAM, STAM2, TXNL1
